# RNA polymerase I cis-regulatory region sequence-specific DNA binding

Organism: Macaca mulatta
Source: Gene Ontology annotations
Aspect: molecular function
Evidence codes: IEA electronic annotation

Binding to a specific upstream regulatory DNA sequence (transcription factor recognition sequence or binding site) located in cis relative to the transcription start site (i.e., on the same strand of DNA) of a gene transcribed by RNA polymerase I. RNA polymerase I elements are referred to either enhancers or upstream control element (UCE, or alternately referred to as the upstream element).

Genes annotated directly (1):
- UBTF (upstream binding transcription factor): enables, IEA

Identifier: GO:0001165
Parent terms: is a RNA polymerase I transcription regulatory region sequence-specific DNA binding
